Organism: Rattus norvegicus
Source: Alliance of Genome Resources disease annotations
Evidence codes: IEA electronic annotation

Associated genes (1):
- Dicer1 (dicer 1 ribonuclease III): implicated via orthology, IEA based on DICER1 (Hsa)

Disease: DICER1 syndrome
A syndrome that is characterized by an increased risk of developing pleuropulmonary blastoma, multinodular goiter, ovarian Sertoli-Leydig cell tumors, and/or other types of tumors, and that has material basis in heterozygous mutation in the DICER1 gene on chromosome 14q32. Mutations of the gene encoding the endoribonuclease, Dicer, disrupts the biogenesis and processing of miRNAs with subsequent disruption in control of gene expression.
Identifier: DOID:0081063
Synonyms: Pleuro-pulmonary blastoma familial tumor susceptibility; Pleuro-pulmonary blastoma familial tumor susceptibility syndrome; Pleuropulmonary blastoma familial tumor susceptibility syndrome; PPB familial tumor susceptibility syndrome
Parent terms: is a autosomal dominant disease; is a syndrome; is a pulmonary blastoma
